Organism: Homo sapiens
Source: Harmonizome dataset GO Biological Process Annotations 2015
Set type: biological process

Genes (303):
ABL1, ABL2, ADCYAP1, ADM, ADRA1A, AGTR1, ANK2, ANK3, ANXA7, APOE, APP, ATP13A4, ATP1A2, ATP1B1, ATP2A1, ATP2A2, ATP2B2, ATP2B4, ATP2C1, ATP6V1B1, ATP7B, AVP, AVPR1A, AVPR1B, BAK1,
BAX, BCAP31, BCL2, BDKRB1, BDKRB2, C1QTNF1, C3AR1, C5, C5AR1, CACNA1A, CACNA1C, CACNA1F, CACNB4, CALB1, CALB2, CALCA, CALCB, CALR, CAMK2D, CASR, CAV1, CAV3, CCDC47, CCKAR, CCKBR,
CCL1, CCL11, CCL13, CCL14, CCL15, CCL19, CCL2, CCL21, CCL23, CCL28, CCL3, CCL5, CCL7, CCL8, CCR1, CCR10, CCR2, CCR3, CCR4, CCR5, CCR6, CCR7, CCR8, CCR9, CD24,
CD38, CD40, CD52, CD55, CDH23, CHERP, CHRM2, CHRNA10, CHRNA9, CIB2, CLN3, CNGB1, CNNM2, CRHR1, CSRP3, CUL5, CXCL12, CXCL13, CXCR2, CXCR3, CXCR4, CYP27B1, CYSLTR1, DDIT3, DISC1,
DLG4, DMPK, DRD1, DRD2, DRD3, DRD4, DRD5, EDN1, EDN2, EDN3, EDNRA, EDNRB, EGFR, ELANE, EPHX2, ERO1A, ESR1, F2, F2R, F2RL1, FAM20A, FGF2, FIS1, FKBP1A, FKBP1B,
FXYD1, GALR1, GALR2, GCK, GCM2, GHRL, GIPR, GJA1, GLP1R, GNA13, GNA15, GNAT2, GNB1, GNG3, GPER1, GPR12, GPR3, GPR6, GRIK2, GRIN1, GRINA, GRM1, GTF2I, HCRT, HERPUD1,
HEXB, HRC, HRH3, HRH4, HTR2A, HTR2B, HTR2C, IBTK, IL2, IMMT, INPP4B, ITGB1, ITPR1, ITPR3, JAK2, JPH1, JPH2, JPH3, JPH4, KCNA1, KCNA5, KCNK3, KDR, KEL, KL,
KNG1, LCK, LPAR1, LPAR2, LPAR3, LRP6, MCHR1, MCOLN1, MCU, MCUB, MCUR1, MICU1, MICU2, MT1X, MT3, MTSS1, NMB, NMUR2, NOL3, NPFF, NPTN, NPY2R, OPRL1, OXT, OXTR,
P2RX7, P2RY1, P2RY4, PDE6A, PDE6B, PDGFRA, PIK3CB, PIK3CG, PKD1, PKD2, PKHD1, PLA2G6, PLCE1, PLCG2, PLN, PML, PRKACA, PRKCA, PRKCB, PRKCE, PRKN, PROK2, PSEN1, PSEN2, PTGER3,
PTH, PTH1R, PTK2B, PTPRC, PVALB, RAP1GDS1, RGN, RIC3, RMDN3, RXFP3, RYR1, RYR2, RYR3, S100A14, S1PR1, S1PR3, S1PR4, SAA1, SLC11A1, SLC24A2, SLC24A4, SLC25A27, SLC30A1, SLC30A4, SLC30A5,
SLC30A8, SLC35G1, SLC39A13, SLC39A14, SLC39A4, SLC39A6, SLC8A1, SLC8A3, SLC8B1, SMDT1, SNCA, STC1, STC2, STIM2, STOML2, SV2A, SYPL2, TAC1, TACR1, TBXA2R, TFAP2B, TGFB1, TGM2, TMBIM6, TMC8,
TMEM165, TMEM64, TMTC2, TNFSF11, TNNI3, TPCN2, TPT1, TRDN, TRIM24, TRMT10A, TRPC1, TRPC4, TRPC5, TRPC6, TRPC7, TRPM1, TRPM7, TRPM8, TRPV4, TRPV5, UTS2, UTS2R, VAPB, VDR, WFS1,
XCL1, XCR1, XK

Gene set: divalent inorganic cation homeostasis
Any process involved in the maintenance of an internal steady state of divalent cations within an organism or cell. (Gene Ontology, GO_0072507)
Link: http://amigo.geneontology.org/amigo/term/GO:0072507
